# ZBED4 (zinc finger BED-type containing 4)

Organism: Homo sapiens
Source: ChEA3 tissue library, ovary
Content: genes co-expressed with the factor in samples of this tissue

Co-expressed genes (300):
KIF7, RP11-89K11.1, RTL6, MAN2A2, DDX11L2, MEX3B, MCM3AP, NLRX1, RP13-15M17.1, UHRF1, MTX1LP, RNF111, TIMM8AP1, RP11-302B13.1, KCTD2, AC012513.4, OR7M1P, TAB1, ABC13-48559800H2.1, EIF1AXP1, FAM168B, AC079834.1, UCK2, PHRF1, RP11-20O24.4,
AP3D1, RP1-313L4.4, CTA-331F8.1, AC009302.2, RP11-57C19.6, LGALS12, NUCLEOLIN, CHCHD3P1, EWSR1, BAHD1, RPS4XP9, RPS17P5, OLA1P1, AC017081.2, RP11-350E12.5, RP11-73B8.2, RPSAP61, AC005740.4, RP11-52B19.1, RP11-421N8.1, RPS3AP15, CNNM3, SULT4A1, FUNDC2P2, OR6K1P,
TTLL12, RP11-204K16.1, TPM3P1, MTATP6P2, LARP1, IMMP1L, FASN, NPM1P31, RP11-432M8.12, BRD7P5, TOP1MT, ZCCHC3, AC015849.14, RPL29P22, CASC3, AC090498.1, RP11-113C12.4, OMP, RP3-445O10.1, NPM1P9, IGKV2D-24, SUMO2P4, CTC-512J14.5, ZNF598, RP11-216N21.2,
ZNF778, NDUFB4P12, RP11-297K7.1, CCDC102A, PDPK1, RIC8A, FAM86LP, DHX33, GNA12, RP11-321E2.6, KRT8P35, GARIN6, EP400, ABCC1, AKR1C7P, RP11-449H3.3, TTC24, MIGA2, TMEM184B, LASP1, FAAP100, RRP1B, TBCD, POLR3H, SBF1,
HIRA, BCL9L, SRF, HNRNPA1P23, FUS, SRRM2, SYNM, IKZF4, TSSK4, TAF1C, DLST, CTC-429P9.4, ABL1, PCDHA14, AC005740.3, ATXN7L3, HNRNPM, THAP11, CCNJP2, NACAP8, SEPTIN9, AGAP9, CEP131, KRT8P19, CH17-184J24.1,
NUDT4B, NUDT4P2, DGCR2, RP11-415I12.2, AC093838.4, MED22, CTD-2207O23.12, INPP5E, ODF2, NELFB, NDOR1, RP11-483K5.2, SLC39A7, SUFU, RBM15B, SPTBN1, SNRNP200, SLC41A1, ATG4B, ATP8B2, MT1A, CSNK1D, NPM1P51, DGCR8, RABL6,
CELF6, HSPA12B, MAML1, KHSRP, MAST2, CAPN1, GRK6, RPS24P13, ZMIZ2, STIMATE, NAT9, PPRC1, TMEM8B, EID3, TMEM259, IGLV5-52, RPS26P6, EIF3B, GPR25, NCK2, CDC42BPB, FTH1P21, THAP4, ELOCP19, PNKP,
MED24, RPS12P26, PPP1R9B, TERF2, PTPN9, PLCG1, DELE1, GPSM1, GATAD2A, PKD1P6, CDC42EP3P1, LINC02694, HDAC10, DVL3, NDST2, QSOX2, XXYLT1, NPM1P12, RNF40, MRTFA, ZDHHC18, KLC1, TBC1D3C, VIPAS39, KHNYN,
SNPH, STK40, RP3-468K18.6, SPTLC1P1, PRR12, EME2, GTF2F1, CH17-124M20.1, PTBP1, LENG8, NSMCE3, RTN4, POM121, TBC1D3H, ZDHHC7, ANXA2P2, HAND1, TPMTP1, DCTN2, PRRC2B, MTMR9LP, EARS2, ADAMTS10, HCFC1, IPO9,
RP11-7D5.2, RPL4P5, DENND4B, GPAT4, ARHGAP23, SRSF2, RP11-589M4.4, MLLT1, TEX261, PHB1P9, PTGES3P2, OGFOD3, RBM14, AGAP6, REPIN1, PHC1P1, DDX42, CCAR2, ING2, JARID2, SNX8, XPO6, EIF4A3, DSTNP1, ZNF497,
SLX4, TRIM28, GMEB2, ROM1, HNRNPU, AMMECR1L, UBE2O, RPS26P8, CH507-42P11.1, REXO1, APOBEC3H, OR2L8, HTT, RP11-1212A22.1, CLCN6, CCER2, GPBAR1, SRCAP, GLYR1, MTHFD1P1, AC108479.2, GIT1, DMWD, CDRT15, TBC1D3,
SUN1, EP400P1, CHST10, HNRNPA0, HUWE1, EPM2A, ASPNAT, PLEKHM2, RP13-726E6.2, LMNB2, JAM3, XPO5, CPNE7, ZCCHC14, RP11-326C3.16, TBC1D16, ACLY, RP11-690I21.3, FERP1, FKBP10, PCDHGB1, AP2B1, RASA4CP, AC005041.11, NAA40
